Medication bendroflumethiazide 20003 1141194794
Homo sapiens, Enrichr library UK Biobank GWAS v1

Set type: genes mapped to variants associated with a trait
Resource: https://www.ukbiobank.ac.uk/tag/gwas/

Genes (44):
ALDOA, ARHGAP42, B3GLCT, CACNA1D, CASZ1, CCNE1, CDH9, CSK, EBF1, ERI1, EYA4, FBN2, FGF5, FGF9, FTO, FURIN, GALNT2, GATA4, GMDS, HOXA13, INSR, INVS, JPH2, KCNK3, LSP1,
MADD, MFGE8, NKD1, NOS3, NPR3, PIK3CG, PLCB1, PPP1R3B, PURG, RAB1A, RSPO3, SEPTIN9, SLC7A1, STXBP3, TAFA3, TMEM163, XKR6, ZNF689, ZNF831
